Transcription factor: ZNF572 (zinc finger protein 572)
Species: Homo sapiens
Database: ChEA3 tissue library, ovary
Content: genes co-expressed with the factor in samples of this tissue

Co-expressed genes (300):
EFR3A RNF139 RAD21 TFAM PHF20L1 EIF3E ARMC1 RBM27 NBN TOMM70 PTK2 WASHC5 FZD6 SLC25A46 ZNF322 DPY19L4 ZHX1 RMP64 DERL1 XPO1 SERP1 G3BP1 RPL30 USP1 WDR89
ZNF146 EIF3H UBE2E1 C5orf24 LRPPRC MTERF3 API5 RYK CPNE3 SP3 ZMYM1 MCMDC2 NAA50 NDC1 MAT2B DCUN1D1 SLC35A5 RPL39 G2E3 CBX3 ITCH MSH2 ARHGAP12 ZBTB33 CGGBP1
DDX6 ZNF644 TRMT1L PDS5A SF3B1 EMC2 PYURF ZNF623 OSBPL8 CIBAR1 ZBTB6 ZBTB44 PPP4R2 PAIP1 SCYL2 YWHAZ INTS8 OXR1 ZFP62 AZIN1 CUL5 YTHDF3 CANX UBE3A RNF138
E2F5 GABPA SPAST PLEKHF2 ATP6V1C1 IPO11 RBM12B ZNF148 CAPRIN1 NUDT12 OPA1 UBE2D2 PRIM2 RARS1 PCMTD2 RPS7 INTS14 RPS24 FOXN2 MAL2 PIK3R4 NUDT21 RAB2A SLC25A36 MOB1A
TMED7 MTDH RPS3A C8orf33 ZNF252P RPL10A ZZZ3 TOMM20 PPP3R1 ZNF639 PI4K2B THNSL1 SLC30A9 ASNSD1 LYPLA1 MYNN MRPL13 HMGN4 PPP1CC NUDCD1 NR1D2 XRCC5 NUP43 MRPL3 CYRIB
NARS2 UBA2 XRN2 FAM149B1 FASTKD2 ATL2 PAWR HLTF CEP57 GLRX5 POLR2B LRRC58 MTPN RPS10 TMPO ZNF845 COP1 NCKAP1 TMEM128 SEC62 SLC30A6 CREB1 SNX16 ZNF770 POLR2M
RBIS THAP12 ATAD2 ZNF22 VMA21 MRPL15 ZNF879 CEP20 APPL1 PPA1 CCZ1 RPS15A ZNF300 SIKE1 MRPS35 ACTL6A RLF MSL2 FAM8A1 LIN9 HEATR1 BTBD1 LARS1 ADSS2 CCNC
FBXO28 CUL3 DCLRE1A FYTTD1 ANKRD49 NIPSNAP2 RPS13 RMDN1 BBS10 PPEF2 AASDH FAR1 ICE1 AQR YEATS4 NUP205 TSN ZBTB1 CMTR2 U2SURP CMTM6 ARL5A CEP192 CFAP97 YES1
ARFGEF1 NRSN1 MFN1 ZNF33B NMD3 STAG2 FANCF NR3C1 RSL24D1 FASTKD1 RPL35A EIF1AX ALG10B MAGT1 CCDC110 FAM91A1 PRKCI TMEM67 CEP295 CEBPZ SUB1 TM9SF3 ARHGAP29 CEP70 PPM1A
NPAT NDUFB9 RPS8 KRIT1 CCT4 FBXL4 RPL5 SNX5 TAF7 TASOR2 RAB14 CTDSPL2 PPP3CB FEM1B RPRD1A ERI2 RPS18 ZMYM4 RAD54B MFF GLO1 BNIP2 MANEA FCHO2 CARNMT1
HMGB1 UBTD2 OMA1 DHX40 MAP4K3 EIF3M AFTPH HNRNPLL NAP1L1 RAB22A CSNK2A1 DENR FBXO34 EXOC1 DCAF13 PPP4R3A HSD17B12 OSGEPL1 VCPIP1 MAN1A2 DNA2 ZMYM2 NRIP1 GFM1 SPG21
TIA1 DSG2 ZNF680 ECT2 RPL17 SCAMP1 USP28 DDX50 PDP1 TMED2 MMGT1 AC008914.1 YWHAQ PALS1 VEZF1 RPL6 GLT8D1 MED30 TRAPPC8 CNOT6 ZNF664 PCNP CHML OR2C3 WDR5B
